Organism: Mus musculus
Source: CellMarker 2.0
Tissue: Pancreas
Condition: normal

Marker genes (1):
- Ppy (pancreatic polypeptide): experiment (PMID 34695382)

Cell type: Gamma cell, Pancreas
Papers: Single-Cell Transcriptomics Reveals a Conserved Metaplasia Program in Pancreatic Injury. Gastroenterology 2021 (PMID 34695382)
